# trypanosomiasis

Organism: Caenorhabditis elegans
Source: Alliance of Genome Resources disease annotations
Evidence codes: IEA electronic annotation

A parasitic protozoa infectious disease that involves infection caused by parasitic protozoan of the genus Trypanosoma in animals and humans.

Associated genes (3):
- ace-1 (Acetylcholinesterase 1): marker via orthology, IEA based on Bche (Rno)
- ace-2 (Carboxylic ester hydrolase): marker via orthology, IEA based on Bche (Rno)
- adah-1 (adenosine deaminase): marker via orthology, IEA based on Ada (Rno)

Further genes annotated to more specific terms (6):
gar-3, hsp-110, ifa-1, ifa-3, mboa-1, pigb-1

Identifier: DOID:10113
Synonyms: Trypanosomiases
Parent terms: is a parasitic protozoa infectious disease; is a Euglenozoa Infections
Child terms with annotated genes: sleeping sickness (1); Chagas disease (5)
